microRNA set: CAAGAGA
Species: Mus musculus
Database: miEAA, miRBase Seed family mature

microRNAs (1):
mmu-miR-7646-5p
